Organism: Xenopus tropicalis
Source: Alliance of Genome Resources disease annotations
Evidence codes: IEA electronic annotation

Associated genes (1):
- arx (aristaless related homeobox): implicated via orthology, IEA based on ARX (Hsa)

Disease: Partington syndrome
A syndrome characterized by intellectual disability, focal dystonia of the hands and dysarthria.
Identifier: DOID:14744
Synonyms: mental retardation-dystonic movements-ataxia-seizures syndrome; MRX36; MRXS1; Partington X-linked mental retardation syndrome; PRTS; Russell-Silver-Like Syndrome with Skin Pigmentation
Parent terms: is a syndromic X-linked intellectual disability; is a X-linked recessive disease; is a pigmentation disease; is a visual epilepsy; is a Ataxia
